# elongator holoenzyme complex

Organism: Dictyostelium discoideum
Source: Gene Ontology annotations
Aspect: cellular component
Evidence codes: IBA biological aspect of ancestor; IDA direct assay; IEA electronic annotation; ISS sequence or structural similarity

A heterohexameric protein complex composed two discrete heterotrimeric subcomplexes that is involved in modification of wobble nucleosides in tRNA.

Genes annotated directly (6):
- elp1 (IKI3 domain-containing protein): part of, IEA; IBA
- DDB_G0276569 (hypothetical protein): part of, IEA; IBA
- elp4 (RNA polymerase II elongator complex subunit): part of, IEA; IBA
- elp2 (RNA polymerase II elongator complex subunit): part of, IEA
- elp3 (GCN5-related N-acetyltransferase): part of, IDA PMID:32609816; IBA
- DDB_G0268624 (UPF0405 family protein): part of, IEA; ISS; IBA

Identifier: GO:0033588
Parent terms: is a intracellular protein-containing complex; is a catalytic complex
